Phenotype: Hyperoxaluria
Organism: Homo sapiens
Source: Human Phenotype Ontology gene annotations
Increased excretion of oxalates in the urine.
Identifier: HP:0003159
Synonyms: High urine oxalate levels; Increased level of oxalate in urine
Parent terms: is a Organic aciduria

Genes with this phenotype in their diseases (6):
- OXGR1 (oxoglutarate receptor 1): nephrolithiasis, calcium oxalate, 2, with or without nephrocalcinosis (OMIM:620374, 5/11)
- AGXT (alanine--glyoxylate aminotransferase): primary hyperoxaluria type 1 (OMIM:259900, 1/1); Primary hyperoxaluria type 1 (ORPHA:93598, very frequent)
- GRHPR (glyoxylate and hydroxypyruvate reductase): primary hyperoxaluria type 2 (OMIM:260000, 5/5); Primary hyperoxaluria type 2 (ORPHA:93599, very frequent)
- PEX1 (peroxisomal biogenesis factor 1): peroxisome biogenesis disorder 1B (OMIM:601539)
- HOGA1 (4-hydroxy-2-oxoglutarate aldolase 1): primary hyperoxaluria type 3 (OMIM:613616); Primary hyperoxaluria type 3 (ORPHA:93600, very frequent)
- SLC26A1 (solute carrier family 26 member 1): nephrolithiasis susceptibility caused by SLC26A1 (OMIM:167030, 1/1)
